Gene list: PMC9528698-NIHMS1835045-supplement-Supp Table 17.xlsx-TTN control-Gene TTN
Species: Homo sapiens
Database: Enrichr library Rummagene kinases
Study: PMC9528698
Set type: gene sets mined from supplementary tables of open-access papers
Resource: https://rummagene.com/

Genes (1015):
RMND5A, MAMDC2, AFF3, FBXO32, RNF217, SLC66A2, HTR4, PCOLCE2, EVI5, FHIT, EEF1A2, NTNG2, ITGA2, TM7SF3, FAM13A, SETDB2, ZBTB20, CATSPER2, PAM, ARHGAP33, FEM1C, GDPD5, TCP11L2, CCDC7, IVNS1ABP,
CYP19A1, RMDN2, WTIP, SLC35E3, CCSAP, KLF8, ZNF420, ADCY7, SRD5A3, GSDME, ARHGAP18, TTC21A, SMARCAL1, NPPB, TMEM44, CASTOR2, SPINK13, HEG1, KALRN, BMP6, PLA2R1, NDE1, COL4A3, PIWIL4, ALDH7A1,
FBXO31, ZFP28, C2CD5, SPATA18, DUOXA1, HEMK2, ELF1, FNBP1, SUSD4, PRKAR2B, PRIMA1, KCNMB4, NRXN3, REN, IRAK3, HBB, TMEM71, UST, GRAMD1C, SYNPO2, GRK4, EXT1, ATXN1, CDH11, NHS,
ZNF274, AGO4, TDRD1, SIPA1L1, ASAP2, KIF5C, NTM, AGAP1, GATAD1, GNB5, ARHGAP25, PREX2, SPOPL, ERRFI1, GALR1, MYO1E, GRB10, FSD1L, EDIL3, METTL24, IKZF2, MYO9A, BDH2, FAM174B, CFH,
PLEKHA1, NUMBL, BMP2K, ENPP1, ETV5, FREM1, JHY, ZFYVE28, CTDSPL, STAMBPL1, DENND4C, HACE1, LRP11, DYRK2, DMGDH, ARHGEF37, AFF2, EEIG2, TBCK, PCMTD2, TBC1D32, SPTLC3, HERC3, CREBRF, DGKH,
SHOC1, DAAM2, ABLIM3, SMOC2, PCSK6, RFTN2, RARB, MYO1D, MCM6, COL4A1, SOCS2, LRRC37B, FBF1, ZNF347, IL16, MARCHF8, SUPT3H, ANK2, DYNC2LI1, BTRC, ACSF2, SMAD9, CEP120, PTGR3, ARHGAP21,
SAMD9L, TMEM117, ADAMTS6, CHST7, SORBS1, MCUB, ALDH6A1, SGK3, TXNRD3, INTU, BPHL, DAPK1, ANO4, DERA, PIK3C3, TTC8, N4BP2L1, LMLN, KLF7, BAIAP2L2, ZNF512B, FCHO2, CCDC28A, DENND1A, SNCAIP,
RFX3, LYRM1, ITGA10, CEP126, SPATA6, SPECC1, GAMT, PIP4K2A, KATNAL1, SLC15A2, PDGFD, GAB1, NEO1, COL14A1, TGFB2, LRIG3, NOX4, SLX4IP, INPP5A, NRG3, ARHGAP10, ZNF280D, TBC1D12, DTWD2, NYNRIN,
CENPE, PLCE1, WDFY2, EVA1C, DST, KCTD8, TBC1D1, STK39, AGPAT3, CNTN4, OGFRL1, ZNF710, LRRC17, SLC35D2, FARP1, GLT8D2, ANKRD29, KLHL24, STON2, RASAL2, IL17RD, IGSF9B, CTBP2, SNX24, CCDC171,
ZNF532, PRKAG3, ADCY2, PIK3CA, PPM1K, PTPN9, RETREG1, AKT3, UBN2, PLSCR4, ABCA3, ANTXR2, GNRH1, CDC14B, GPR137B, JAM2, CSAD, UTRN, RALBP1, SHROOM1, SHROOM3, CNKSR3, MAP6, L3MBTL3, PLEKHG1,
ZKSCAN3, WNK2, NFYA, GEN1, BOC, SULT1C4, CENPC, CRELD1, AGAP3, ITGB5, ESYT2, CYFIP1, NCAM1, GANC, TTC39B, PHF21B, CADM1, MAP3K4, CATSPERT, LIN7A, FNIP2, CTTNBP2, SYTL2, CTIF, CCDC92,
NCKIPSD, ADAMTS13, FGFR1OP2, DNAAF5, FARS2, COL4A2, MEOX2, ABO, B3GALNT2, KBTBD12, MASP1, ZC3HAV1L, HBD, ACKR4, DZIP1, KANK1, EIF4E3, SPIN1, RGCC, SERTAD2, CCDC180, CELF2, KLC1, BLTP1, BABAM2,
MRPS31, RNF115, PPP1CB, LAMB1, RAB40A, FLI1, RNF130, GPI, CHN1, SH3RF3, MTUS1, OSBPL10, SLC1A1, CLMN, ZNF471, DIP2C, IL1RAPL1, SH3BGRL, KCNT2, MACF1, GPR137C, FAT4, ZFAND5, POC1B, PACSIN2,
LEPR, SIN3B, PROSER2, ATP9A, LRRCC1, TBX15, NPAS3, MME, SWAP70, TEK, CCNG2, PRKY, ATP10D, AGPS, RHOBTB3, ZNF236, FOXP1, GLI3, NHSL1, CMYA5, CRIM1, MTMR14, ARHGEF7, MSH2, BNIP3L,
WHRN, ARRDC4, GPLD1, WEE1, RANBP17, LRRC37A, DOCK9, RAD52, HPS3, PIK3IP1, LDB1, PRICKLE2, SLC4A8, HEY1, GREB1, SH3BP4, TK2, PPP1R9A, MTMR12, COLEC12, CLIC6, HAPLN1, CAT, RGS11, MBOAT1,
SCUBE2, GAREM1, GDF6, SFXN5, CREB3L4, CILK1, CRPPA, EGFR, ADSS1, SLC10A6, EAF2, ANKRD28, CCDC68, RIMS1, GPCPD1, ATF7IP, SLC38A6, DPYSL3, PDCD4, SPEF2, SH2D4A, HS3ST3B1, GUCY1A2, ATG2B, VPS26B,
CPEB3, PALM2AKAP2, REPS1, NEDD4, SULF1, ZC3H12B, TFDP2, ZNF365, BCL7A, ACOX3, DOCK1, ARGLU1, SYNE2, CDK15, SLC44A5, CEP112, FAXDC2, LIPH, KBTBD11, RTTN, RPH3AL, ZNF827, TXNL4A, LIFR, USP53,
ENTREP1, AGPAT4, PRKCE, EFCAB6, OGA, DIPK1C, PNMA2, SULT1C3, KIRREL3, NDUFAF6, NWD1, ASAP1, NREP, TRMT1L, KCNQ3, TPD52L1, IMPA1, KL, IRS2, BCL2L11, MRC1, ABAT, SRD5A1, APPL2, CMKLR2,
PRDM8, STYXL1, INTS3, POSTN, ITGB8, MRAP2, IFT140, OGT, PUS10, RHEBL1, CNNM3, MFAP5, RASA2, ZNF263, IRAG2, PPM1B, GPT2, DHX40, ADD3, STK17B, KAT2B, SLC44A1, GALNT7, YPEL1, RAB40B,
SETD3, CFAP70, JAK1, ZMAT1, CRADD, PLXDC2, ANKS1A, PPIL6, ZBTB16, CYS1, TRPC1, KITLG, SHISA6, CDC14A, RSRP1, MAP3K5, LRRC66, KCNMA1, DDX60, RAPGEF2, CERS6, ZNF704, POMK, TTC7B, PLAGL1,
CDC14C, TNFRSF25, RASL11B, DUSP19, CORIN, RYR3, AXIN1, GPBAR1, CABLES1, PI16, TENM4, TMEM8B, SVEP1, RPS6KA5, BMP4, PTCH1, CDH13, SLC25A45, PTPN3, MBNL3, UBALD2, CDC42BPA, FAIM, PODN, PDGFA,
PRMT7, CASTOR3P, MTURN, ALDH5A1, SVIP, FOXO3, PELI2, CDHR3, KLHL29, NIN, PRTG, TUB, HLTF, RIMKLB, SMC6, SYTL4, COLGALT2, CASP6, SSX2IP, FMOD, DOK6, NBEA, KANSL1, EFHD1, PRIMPOL,
RNF144A, PPP2R1B, GRIA1, USP54, CEP192, DYNLRB2, CSRNP3, SVIL, POFUT3, ZFP90, LAMA3, ANXA4, RFNG, CRYBG3, ZNF136, ADAM23, SEMA6C, TBC1D19, EEF2K, ANKRD10, PRDM6, AFAP1L2, EDNRA, ENOX2, PTPN21,
ULK2, PLB1, PTK2B, BPTF, ZFP30, GATA6, CCND3, ABCC5, KCNK12, SYTL3, ABLIM1, MB, ZNF160, LDAF1, CHAD, QPCT, PTPDC1, JMY, FRY, C8orf44-SGK3, TPRN, RAI2, ADAM32, NAALADL2, BBS2,
PRKCH, ABI3BP, CUL4B, GLS, SLC12A6, ULK1, NLRP1, MYO15B, INPP4A, GNAL, MBOAT2, SSH1, USP40, ANKRD6, AJAP1, PLEKHH2, BICD1, MYH10, ATL1, SLC25A40, FOSB, AIDA, EPHA3, HS3ST1, SLC36A1,
ZNF287, GOLM1, GLIS1, TNS3, ENTPD5, SENP7, DOCK5, ABCG2, TBC1D9, PRAG1, SEPTIN11, SFRP4, HEBP2, NCOA2, ACOT7, ATG10, MOXD1, PYROXD2, WNT9A, PTPRG, TCEANC, LENG8, ZNF618, ERGIC1, ESR1,
PEAK1, PRELID2, FGD4, VIPR2, PAPSS1, SLC46A3, COL8A1, BICRAL, MCOLN3, LMF1, AOPEP, ADAMTS3, NINJ2, PLEKHM3, ZNF438, RGS7BP, TMEM131L, LEF1, IQSEC3, HDX, ARL15, C5, RUFY3, HBP1, RGL1,
RAPGEF5, KIF13A, INSR, KIF13B, AP4B1, METTL4, KCNIP3, DZANK1, DMTF1, CDK19, ASCC3, TMEM107, PNPLA7, SNX30, RAB40AL, CALCOCO1, NPDC1, NIBAN1, SIRT5, REPS2, TMEM116, OSBPL6, ARHGAP22, SUGCT, CDH2,
MAP1B, MEGF6, MXI1, EVC, SCN7A, GPR39, LTBP2, TTC12, C1QTNF7, NAA11, ITGA1, IL17D, CPED1, NFASC, NCKAP5, PTPN4, SLC41A2, THSD4, CLCN4, MED13L, IRS1, CASK, GNAI1, CRISPLD1, SAP25,
SLC1A7, ADRA1B, ECHDC2, RORA, KCTD18, PDS5A, TIPE3, JCAD, NPHP1, CEP290, TLR5, P2RY1, LMO7, NKAIN3, ZDHHC21, LRRC37A2, PSTK, VAV3, TASOR, TMEM132C, LONRF2, ADSS2, SMAD7, LMX1A, KCTD3,
ZNF667, NPPA, PTPRT, CPEB1, TESPA1, RNF125, RPS6KA6, DDAH1, XPO1, FGD5, DONSON, SERP2, LHFPL6, TUFT1, CNTRL, NPFFR2, COL22A1, AGMO, CPEB2, RABEP1, ZNF333, SFXN4, NFATC2, NAP1L1, ST8SIA4,
PROCR, FIGN, CPXM2, NEK11, PTPN13, SYT17, CA8, DIAPH1, KLF12, PAPLN, DNAH1, ARMC2, BTBD8, FOXN3, COL16A1, WARS2, CEP95, MBP, PHACTR1, DOCK11, GLCCI1, TARBP1, TTC7A, DENND5B, ZNF235,
CATSPERG, TRMT9B, TRMT2B, LURAP1L, NECTIN3, ZKSCAN4, TMEM50B, CP, DIXDC1, IQGAP2, PC, UACA, NUBPL, KCNAB1, ZBTB4, METTL25, KDM1A, SLITRK4, PODNL1, COBLL1, WDR31, KNTC1, NAB1, ARHGEF6, WASF2,
MARF1, UNKL, MAP4, MOB3B, EXOC6, DNAI4, SORT1, WIPF3, LDLRAD4, SNX7, TAFA5, MDFIC, MAP2, CD109, ENOX1, HECA, CYP8B1, COL4A4, ARID1B, CARMIL1, CHD6, CCDC191, FBXO42, PRR16, BACH2,
PIGZ, PDZD2, EVL, SESN3, STK24, SLC9B1, AUH, NINL, EZH1, CSNK1G1, EFR3A, TEKTIP1, PTPRM, TRIM23, KLHL3, FMNL2, APBB2, NRCAM, MAPK8, SGIP1, STX7, SORL1, TMEM144, PRSS23, LRRC34,
NME5, ATOSA, FAM117B, ANO1, ZFHX2, PLEKHA2, ELAPOR2, EPDR1, ATP10A, IGF1R, SLC39A10, RETREG3, LRRC37A3, TCP11L1, TMPO, TSC22D1, IPO11, ARHGEF26, MLLT3, RAD51B, LZTS3, ERCC6, TP53INP1, TRIO, AICDA,
MTSS1, PDZRN4, PLCB4, PARD3B, NDC80, PCNX2, PRKAR1B, APAF1, BEND7, PLXNA2, RNF150, THBS4, MAFK, ITPR3, AK5, SYNE1, RADIL, YPEL2, MTR, DNAAF9, GALNT18, TIPARP, MIS18BP1, SAMD5, DGKE,
KIAA0586, GLIPR1L2, CDKL1, PRKX, ICA1L, ARHGEF28, FGF14, PPP2R2B, ENC1, AKAP13, FNDC5, ZNF382, SOX13, CXCL13, SHROOM4, LRMDA, KIF3C, GEMIN8, CLASP1, TET2, CCDC125, MAP3K3, CDYL2, KAT6B, PARP4,
RAB11FIP3, ZNF665, FGF1, SEZ6L, POLA1, FLRT2, SH3YL1, TPK1, KLF3, ANO2, GALC, SOS2, ANXA3, SLC43A1, WDR27, OMD, HMGCLL1, FBXL20, FAM81A, NALF1, GHR, ADGRD1, AFF1, ECM2, ROR1,
CDK6, PTPRF, SESN1, FAM78B, SPRED1, HELB, SLC22A15, KDM3A, DENND6B, MALRD1, MAP3K6, CNBD1, DNAI3, ACADSB, RBM43, ABTB3, PITPNM2, DCDC2C, CRACD, MAML3, RHOBTB1, HS3ST3A1, STK38, DTX4, PINK1,
TSHZ1, MDGA1, CCDC30, CD160, SPRED2, CNKSR2, RAB8B, MXD4, ARHGAP26, GPM6B, ZFHX3, PHKA1, PWWP3B, ZNF880, DCBLD2
